Organism: Macaca mulatta
Source: Gene Ontology annotations
Aspect: biological process
Evidence codes: IEA electronic annotation

Genes annotated directly (1):
- GJA5 (gap junction protein alpha 5): involved in, IEA

GO term: regulation of Purkinje myocyte action potential
Any process that modulates the frequency, rate or extent of action potential creation, propagation or termination in a Purkinje myocyte. This typically occurs via modulation of the activity or expression of voltage-gated ion channels.
Identifier: GO:0098906
Parent terms: is a regulation of cell communication; is a regulation of cardiac muscle cell action potential
Regulates: regulates Purkinje myocyte action potential
